Organism: Caenorhabditis elegans
Source: WormEnrichr library GO Biological Process AutoRIF Predicted zscore
Set type: genes predicted for the term from their co-expression with genes already linked to it

Genes (200):
aat-5, abts-3, ace-2, acs-17, acy-1, acy-3, aex-3, atgp-1, bam-2, bar-1, bug-1, C14A4.12, C26D10.6, C34F6.10, C44H9.5, camt-1, cca-1, ccch-1, cebp-1, ceh-18, cest-26, ckr-2, clip-1, clp-4, cpna-5,
crim-1, daf-19, daf-5, dep-1, dip-2, dlk-1, dmsr-1, dsh-1, egl-10, egl-15, egl-19, egl-44, egl-8, exc-5, exc-7, F21D12.3, F26F12.3, F28C1.3, F32B5.6, F32B5.7, F33G12.6, F46G10.2, F54D1.6, fbxl-1, fln-2,
frm-1, frm-3, frm-7, gap-1, gbb-1, gfrl-1, gid-2, gpcp-1, grk-1, H10E21.5, hda-4, hif-1, hir-1, hlh-11, hlh-30, ikb-1, ilcr-1, inx-1, ipla-2, ist-1, jph-1, K02A6.3, K03A11.5, K05F1.6, K09F5.6,
kcc-2, kin-1, kin-29, kin-36, klc-2, klp-4, kpc-1, let-23, let-756, lim-9, lin-14, lin-18, lin-59, lpr-2, M02E1.1, magi-1, magu-2, mdl-1, mef-2, mgl-2, mig-38, miz-1, mlk-1, mnk-1, mpz-1,
mrp-1, mrp-2, myo-6, myrf-2, ncr-1, ncx-2, ndnf-1, nep-11, nep-26, nfki-1, nhr-1, nhr-100, nhr-120, nhr-14, nhr-19, nhr-3, nhr-4, nhr-40, nhr-45, nhr-88, nhr-97, nhx-4, nlg-1, nrx-1, olrn-1,
pde-3, pde-4, pdfr-1, pef-1, pgp-10, pitp-1, pkc-1, plc-1, pry-1, ptp-1, ptp-3, R04E5.8, R05G6.10, R06C1.6, rbc-1, rbf-1, rgs-6, rig-1, rig-3, rpm-1, rskn-2, saeg-1, sek-1, sem-4, shn-1,
slo-1, sma-9, soc-2, spv-1, srr-4, sta-2, sup-37, syx-2, T01D3.3, T01E8.1, T12A7.2, T13H5.1, T23F2.2, tax-6, toe-4, tom-1, tpa-1, tps-1, unc-10, unc-103, unc-13, unc-14, unc-16, unc-2, unc-36,
unc-43, unc-44, unc-49, unc-53, unc-70, unc-73, unc-79, unc-80, unc-82, unc-83, unc-94, unk-1, vhp-1, W06H8.6, wdfy-3, xbx-5, Y105C5A.15, Y15E3A.4, Y43E12A.2, Y43F8C.3, Y70G10A.3, ZC190.4, ZC443.3, zfh-2, zfp-1

Gene set: branched-chain amino acid catabolic process (GO:0009083)
